negative regulation of kinase activity (GO:0033673)
Rattus norvegicus, miEAA, GO Annotations indirect mature

microRNAs (2):
- rno-miR-221-3p
- rno-miR-222-3p
